regulation of IRE1-mediated unfolded protein response (GO:1903894)
Homo sapiens, miEAA, GO Annotations indirect mature

microRNAs (105):
- hsa-miR-16-5p
- hsa-miR-3692-5p
- hsa-miR-4517
- hsa-miR-221-3p
- hsa-miR-20a-5p
- hsa-miR-520g-3p
- hsa-miR-548ah-3p
- hsa-miR-526b-3p
- hsa-miR-4795-5p
- hsa-miR-5582-3p
- hsa-miR-3121-3p
- hsa-miR-4426
- hsa-miR-4647
- hsa-miR-219a-1-3p
- hsa-miR-495-3p
- hsa-miR-627-3p
- hsa-miR-595
- hsa-miR-187-5p
- hsa-miR-34c-5p
- hsa-miR-519b-3p
- hsa-miR-548aq-3p
- hsa-miR-6077
- hsa-miR-571
- hsa-miR-668-3p
- hsa-miR-4662b
- hsa-miR-3176
- hsa-miR-4650-3p
- hsa-miR-6832-3p
- hsa-miR-3646
- hsa-miR-888-3p
- hsa-miR-3190-3p
- hsa-miR-449b-5p
- hsa-miR-7114-3p
- hsa-miR-597-5p
- hsa-miR-2053
- hsa-miR-4482-5p
- hsa-miR-449a
- hsa-miR-3152-3p
- hsa-miR-6735-3p
- hsa-miR-4738-3p
- hsa-miR-17-5p
- hsa-miR-508-5p
- hsa-miR-562
- hsa-miR-30a-5p
- hsa-miR-519d-3p
- hsa-miR-5580-5p
- hsa-miR-142-3p
- hsa-miR-6756-3p
- hsa-miR-34a-5p
- hsa-miR-4682
- hsa-miR-4773
- hsa-miR-6833-3p
- hsa-miR-379-5p
- hsa-miR-24-3p
- hsa-miR-5589-3p
- hsa-miR-5688
- hsa-miR-4451
- hsa-miR-199a-5p
- hsa-miR-335-5p
- hsa-miR-548v
- hsa-miR-4768-5p
- hsa-miR-5579-5p
- hsa-miR-3529-5p
- hsa-miR-584-5p
- hsa-miR-199a-3p
- hsa-miR-199b-3p
- hsa-miR-4255
- hsa-miR-548x-3p
- hsa-miR-573
- hsa-miR-384
- hsa-miR-7-5p
- hsa-miR-4668-5p
- hsa-miR-106a-5p
- hsa-miR-143-5p
- hsa-miR-20b-5p
- hsa-miR-106b-5p
- hsa-miR-3190-5p
- hsa-miR-26b-5p
- hsa-miR-520h
- hsa-miR-93-3p
- hsa-miR-519a-3p
- hsa-miR-548j-3p
- hsa-miR-1283
- hsa-miR-548ae-3p
- hsa-miR-548ao-3p
- hsa-miR-3127-3p
- hsa-miR-3129-5p
- hsa-miR-6873-3p
- hsa-miR-548au-3p
- hsa-miR-3130-5p
- hsa-miR-6845-3p
- hsa-miR-545-3p
- hsa-miR-5089-3p
- hsa-miR-93-5p
- hsa-miR-1180-5p
- hsa-miR-3922-3p
- hsa-miR-3913-3p
- hsa-miR-4729
- hsa-miR-222-3p
- hsa-miR-3616-5p
- hsa-miR-548aj-3p
- hsa-miR-548am-3p
- hsa-miR-519c-3p
- hsa-miR-603
- hsa-miR-10b-5p
